Organism: Homo sapiens
Source: ChEA3 tissue library, retina
Content: genes co-expressed with the factor in samples of this tissue

Co-expressed genes (300):
ERC1, MBOAT1, PLXNA2, GAS2L3, CSNK1G3, GLI3, DENND5A, ERBIN, DAPK1, RTN4, ZNF367, MYO1B, EPHB2, DENND11, GBX2, ELOA, MED13L, WNK1, ZBTB2, MAST2, HP1BP3, NSD2, SP1, CDK9, MYBL1,
COX19, FBXW7, TMPO, ZFC3H1, ASCL1, IGF2BP2, SBNO1, TRIP12, USP24, KDM2B, NEMP1, MAGI1, EEPD1, FAM111A, MYB, TUT7, ARHGEF2, LGR4, EML4, BCHE, GPR161, EP400, RASA2, TENT4A, ARHGAP21,
ANKIB1, MIR1915HG, SEMA4D, ACAP2, DYNC1H1, UBA6, CBL, NEUROG2, PARD3, MAP3K7, FNBP1, ILDR2, TMEM131, HECTD2, SNX16, ARHGEF12, API5, FAM184B, TNRC6A, ZDHHC13, MARCKS, KMT5A, FAM131C, MOB3B, PTK2,
OSBPL8, SGPL1, PTPRR, RORB, PHF20L1, NAA40, ARHGEF26, POLD3, FCHSD2, WASHC4, RAVER2, USP47, RGS17, ZNF704, LRRC66, RFC5, PRDM13, ETV1, FBXO30, IL7, ADAMTS6, VSIG10, ARIH2, CELF1, KDM5A,
CCDC93, SYNCRIP, LRP6, B3GLCT, THRAP3, SMARCC2, ANKRD20A1, ZFP91, RIMOC1, PRRT4, TMEM131L, MON2, LHX9, GALNT7, TFAP2A, PDS5B, PIK3CA, E2F8, PAN3, TSC1, CSNK1A1, RAET1K, RHEBL1, CAMK4, RPAP3,
DPY19L2, MMP16, CCDC88A, DCLRE1B, APAF1, BEND3, STRIP1, ZSWIM6, WBP4, CTNNB1, ARHGEF19, DNAJC13, CAPRIN2, AGFG1, AIF1L, CADPS2, ZC3H12C, CREBBP, BEND7, SORCS1, MSL2, KDM2A, SART3, MLLT3, PANX1,
SMC2, RP11-195B21.3, TAF2, CGN, SPEN, GRPEL2, PTPN12, SCN3A, NWD2, MED1, USP43, BAZ1B, DRD5P2, SOX2, FMNL3, GSK3B, RNF169, ZAR1, IRX5, UPF2, RP11-474D14.2, CKAP5, COG5, MAP4K4, GLI1,
GIGYF1, USP1, SFSWAP, FIGNL1, NRG1, SUDS3, KRAS, FAM24B, UBR4, DENR, PTPRF, TMBIM6, CCDC34, VPS29, TFAP2C, PDS5A, CR848007.2, VTI1A, MED23, MRE11, CTD-2119L1.1, ZBTB40, EDRF1, NCAM1, VPS8,
XRN1, TMTC2, UBR5, ZEB2, HEYL, SMC4, E2F7, TPM3, CCND1, STAG3, KIF24, MRPL9P1, CUL5, NKD2, POU3F2, GPD2, HNRNPH1, TTC21B, NOP9, KLF12, ECT2, SOS1, BARD1, NEDD1, BICD2,
TSN, C1QL4, SPRED2, CEP83, HHIP, INTS8, SDHAP2, PLXNC1, NIPBL, CCNL2, METAP1D, DPY19L2P1, SEPTIN11, SET, PRDM10, MFN1, CREBZF, RP4-730K3.3, RNF34, SFPQ, FRYL, PHTF1, TTPA, AC079781.5, KIT,
YTHDF2, DR1, AC013264.1, PDCD6IP, EZH2, FNIP1, CHD1, BAAT, LRRN3, CCDC14, PUM1, TUBE1, U2SURP, C18orf54, HIP1, INO80D, MACF1, GRIN3A, RBBP4, PCDHB12, PCK2, GPSM2, YTHDC2, CEP170, BSDC1,
SCN2A, PROKR1, ANKRD20A2P, KIAA1549, DYNC1LI2, NUP205, KMT2A, PHIP, LHX1, HNRNPR, CLVS1, SRGAP2, NFATC2IP, LMNB1, HES5, PAX6, KBTBD2, ZNF740, PDPR, L1TD1, CNOT2, AP000889.1, FBXO42, BMAL1, ZNF300

Transcription factor: ETV5 (ETS variant transcription factor 5)
